Organism: Sus scrofa
Source: Gene Ontology annotations
Aspect: molecular function
Evidence codes: IEA electronic annotation

Genes annotated directly (1):
- AKR1D1 (aldo-keto reductase family 1 member D1): enables, IEA

GO term: Delta4-3-oxosteroid 5beta-reductase activity
Catalysis of the reaction: a 3-oxo-5beta-steroid + NADP+ = a 3-oxo-Delta(4)-steroid + H+ + NADPH. The enzyme from human efficiently catalyzes the reduction of progesterone, androstenedione, 17alpha-hydroxyprogesterone and testosterone to 5beta-reduced metabolites; it can also act on aldosterone, corticosterone and cortisol, but to a lesser extent. The bile acid intermediates 7alpha,12alpha-dihydroxy-4-cholesten-3- one and 7alpha-hydroxy-4-cholesten-3-one can also act as substrates.
Identifier: GO:0047787
Synonyms: 3-oxo-5beta-steroid:NADP+ delta4-oxidoreductase activity; 3-oxo-Delta(4)-steroid 5-beta-reductase activity; 3-oxo-Delta4-steroid 5beta-reductase activity; Delta4-3-oxosteroid 5-beta-reductase activity
Parent terms: is a enone reductase activity
